# Hemorrhagic Disorders

Organism: Homo sapiens
Source: DisGeNET, all sources
Class: Disease or Syndrome

Score 0.3 or more (3):
- F7 (coagulation factor VII)
- GNAS (GNAS complex locus)
- TBXA2R (thromboxane A2 receptor)

Score below 0.1, mostly text-mined (27):
- F9 (coagulation factor IX)
- PLG (plasminogen)
- SERPINF2 (serpin family F member 2)
- VWF (von Willebrand factor)
- F5 (coagulation factor V)
- F8 (coagulation factor VIII)
- SERPINF1 (serpin family F member 1)
- ANXA2 (annexin A2)
- COX8A (cytochrome c oxidase subunit 8A)
- CPB2 (carboxypeptidase B2)
- CRK (CRK proto-oncogene, adaptor protein)
- MAPK14 (mitogen-activated protein kinase 14)
- F2 (coagulation factor II, thrombin)
- GNAQ (G protein subunit alpha q)
- NUCLEOLIN (nucleolin multifunctional protein)
- P2RY1 (purinergic receptor P2Y1)
- MAPK1 (mitogen-activated protein kinase 1)
- AIMP2 (aminoacyl tRNA synthetase complex interacting multifunctional protein 2)
- GRAP2 (GRB2 related adaptor protein 2)
- AHSA1 (activator of HSP90 ATPase activity 1)
- ADAMTS13 (ADAM metallopeptidase with thrombospondin type 1 motif 13)
- RNF19A (ring finger protein 19A, RBR E3 ubiquitin protein ligase)
- POLDIP2 (DNA polymerase delta interacting protein 2)
- AK3 (adenylate kinase 3)
- FBXW7 (F-box and WD repeat domain containing 7)
- P2RY12 (purinergic receptor P2Y12)
- VKORC1 (vitamin K epoxide reductase complex subunit 1)

UMLS: C0019087
